developmental and epileptic encephalopathy 122
Xenopus tropicalis, Alliance of Genome Resources disease annotations

A developmental and epileptic encephalopathy that is characterized by infantile hypotonia, severe neurodevelopmental delay, intractable seizures, and distinct dysmorphic features and that has material basis in homozygous mutation in the MDGA2 gene on chromosome 14q21.

Identifier: DOID:0051091
Synonyms: DEE122
Parent terms: is a autosomal recessive disease; is a developmental and epileptic encephalopathy
Evidence codes: IEA electronic annotation

Associated genes (1):
- mdga2 (MAM domain containing glycosylphosphatidylinositol anchor 2): implicated via orthology, IEA based on MDGA2 (Hsa)
